# Alagille Syndrome

Organism: Homo sapiens
Source: Harmonizome dataset DisGeNET Gene-Disease Associations
Set type: disease
Association: gene-disease associations curated from genetic association studies
Measurement: genetic association by data aggregation from genome-wide association and other genetic association studies

A liver disease that is characterized by an accumulation of bile in the liver resulting from a reducted number of liver small bile ducts. (Human Disease Ontology, DOID_9245)

Genes (34):
TBX1, OSR1, GGTLC1, NOTCH2, LOC102724197, SLC6A3, MPDZ, ROS1, NOTCH1, APOE, HEY2, ZNF133, WNT1, GGT1, HGF, SLC6A4, BMP2, CTSZ, CD46, ATP8B1, MME, CACNA1A, NOTCH3, SOX9, NAAA,
JAG1, EGF, GABBR1, SERPINA1, LMNA, GGTLC3, ABCB11, SNAP25, DRD2

Link: https://www.disgenet.org/browser/0/1/0/C1857761
